Cell type: Schwann cell, Choroid
Species: Homo sapiens
Database: CellMarker 2.0
Cell Ontology: CL:0002573
Papers: Single-cell transcriptomics of the human retinal pigment epithelium and choroid in health and macular degeneration. Proceedings of the National Academy of Sciences of the United States of America 2019 (PMID 31712411)
Tissue: Choroid
Condition: normal

Marker genes (1):
- PLP1 (proteolipid protein 1): experiment (PMID 31712411)
